Organism: Homo sapiens
Source: Harmonizome dataset CCLE Cell Line Gene Expression Profiles
Set type: cell line
Association: gene-cell line associations by differential expression of gene across cell lines
Measurement: gene expression by microarray

High expression (317):
CFAP58, USB1, OR10A5, RSPRY1, GJB4, LOC100507443, NPHS2, FAM169BP, LINC01553, QKI, BNC2, EGFLAM-AS2, GML, TRIML1, TRAV27, NOTCH2, SEC22B, OR2L1P, RGSL1, CNEP1R1, OR6A2, CA9, KIF13A, NAV2-AS4, MC2R,
CTAGE11P, ADAM5, ADGRG4, KCNV2, C20orf203, LMX1A, LHCGR, BABAM2, LOC100128374, LOC100505716, DYNC1LI2, HTR4, DISC1, G0S2, FIGN, SPACA7, HMOX1, CLTA, LOC285593, ADAMTSL1, POFUT4, OR8D2, FNDC9, CYRIA, PPBPP2,
ENTPD7, REXO6P, MOK, TAS2R39, TLN2, HLF, KRT76, C8B, FLJ32790, LOC100128554, UBQLN3, KRTAP4-5, GNRHR, MGC15705, BPIFA1, SPMIP9, PRKCA, ZNF32-AS3, OGFOD1, TRAV17, CD300LB, ADGRL4, PLIN2, RRAGA, FRMD7,
PRKAG2, CYLD, KRTAP9-9, LOC284933, POTEKP, LONP2, CHRNB3, TNFRSF9, ARL2BP, HORMAD2, ABL2, CHRDL1, AOX1, MME, TMPRSS12, SLC6A17, SNORA71B, LINC00299, TRHR, GPHB5, AK4, FPR1, PDCD1LG2, P4HA1, CPA4,
OR5P2, CCDC80, AFAP1L2, AHDC1, PAX8, BEND7, LOC284950, VEGFA, DNAH10, TLN1, UCMA, OR5L2, MAP10, LOC100507065, MARCHF3, DIPK2B, CD207, AP1G1, EIF5A2, TAS2R38, TMPRSS15, WNT2B, NLRP13, LINC02873, TMSB10,
GRM6, PLA2G2D, ATXN8OS, WDFY1, CCL11, LINC00308, AGPAT4, LOC100505774, CLTC, LINC00330, CCDC70, ADAMTS6, MAP1LC3C, DHX38, NPVF, BMP10, FXYD4, DMAC1, ADAMTS20, KRTAP4-4, KY, ELOA, CDH24, GBE1, SPP2,
ASCL3, CAPG, CXXC1P1, PSG1, CCN5, TRAV26-2, FN1, VCP, SIM1, NPHS1, MYH9, TMEM50A, LOC100507560, SH2D4B, CDCP1, CHRM5, KCTD4, MYOD1, IQCF5, GRIN2B, E2F7, RBPJ, PATE2, ATP6V0D1, LOC645188,
ADPRS, ASB14, ARR3, C1QL1, ZCCHC4, C3P1, SNX3, PHAF1, COLEC10, ENPP2, OR2B3, CCIN, CDKN2A-AS1, TBX15, PRSS37, MGC24103, STPG2, HS3ST3A1, LOC400794, LOC285627, HPYR1, FOCAD, LINC00687, PLOD2, SMCP,
PJA2, PRCD, CCDC86, CAP1, KHDRBS1, CREB3L1, JUN, FAM219A, OR10H3, NRN1, ZNF23, CORO2B, GNAO1-AS1, NIBAN1, PRSS36, ZSCAN23, CLGN, PDE10A, PMCHL2, SEC23IP, OR10A3, CACNG5, LOC100506895, TANC2, LOC100506489,
KCNIP1, EFCAB14, NPHP3-AS1, EPS15L1, QSOX1, ABTB2, HSD3B2, BAALC, FHOD1, RASD2, CGNL1, ADAM32, SEC14L3, LOC340074, MPDZ, SCN8A, PLPP4, MMP2, SCGB2B2, ACTR2, BTNL8, NME7, KLHL9, SMYD3, CCSER2,
KLF17, LOXL3, FHIP1A, METTL21EP, TUBA4B, TAS2R8, STAMBP, SSTR3, VAC14, POM121L12, SPTLC3, RTL3, KDM4C, ADAM29, LHFPL2, PICSAR, OR1C1, CLEC4GP1, ZBTB7C-AS2, B4GALT1, GFRA1, FLJ31104, GAS2L2, KCNS1, CCDC149,
LOC100506107, TENM2, IDH3B, ATP2B4, CD300LG, TMCO5A, DPY19L2, SIGLEC8, SNPH, FER1L5, IZUMO2, NREP, DNAJC5G, TRIM67, HAUS6, RUNX2, HOMER2, TSPAN18, PTPRB, VN1R5, CD274, RRAGC, SORCS2, GASK1B, DDX19A,
GHRLOS, SLC4A4, AMBN, GABRA6, TRAV9-2, METRNL, CLEC4F, PCDHGA11, TEDDM1, VENTXP1, FTO, SERPINB12, HDLBP, LOC100507140, SPATA4, TLR8, GAL3ST2

Low expression (238):
CFAP68, NDUFS1, STAG3L4, ARRDC1-AS1, ABCA7, CREB3L3, GATC, GSTZ1, CCDC90B, TMEM91, CDK10, BARX1, MZF1, DYNLT2B, DNPH1, SPG7, APRT, TMEM116, TCF25, IFT140, CDK5RAP3, IDH1-AS1, ZBTB35, URM1, NR1H3,
H2BW2, NT5C, MED24, CHCHD10, DNAJC17, PTPMT1, DHTKD1, PDCD6, HIKESHI, DECR2, TMEM186, TRPT1, SH3GLB2, ACAT2, FRAT1, PGLS, TMEM129, SMIM11, ZNF76, ZNF653, RNF166, IFI27L1, ZNF174, LOC100507547, AKAP4,
BKGD, TMEM140, LRRC37B, DEPDC4, UBAC1, NEURL4, CEP295, MAPK11, SOD1, AFG3L1P, CCS, METTL25B, NDUFB10, CUEDC2, PON1, CCDC32, USP20, REX1BD, ZNF276, DZIP3, FIP1L1, RMND5B, SLX9, HMBS, LCN12,
ACTR6, KLHL12, PPCDC, ZNHIT3, TMEM141, POLR3E, NMNAT1, SMIM19, RTKN, MAGIX, HAR1A, FBRSL1, RPL13, RSAD1, FBXW5, MYO19, CTU2, MRPS30, MLN, AACSP1, WRAP73, GABPA, KLHDC4, ANTKMT, TMEM267,
LENG9, ADCK1, NTN3, SSNA1, ZNF79, COX4I1, TUFM, SLC37A4, ALG5, COQ4, TOR2A, SLC7A5, ATPAF2, ATP5MC1, EMC8, TMEM219, ADRA2B, PLAA, B9D1, FBXO22, PPP6R2, TGDS, SNAPC5, PPA2, WDR90,
NIT2, L3MBTL1, HLCS, SCUBE1, PEMT, TMEM198B, WDR24, SPATA33, LOC400099, ZNF554, ACTR1B, TMEM218, DPEP1, RPAIN, FBXW4P1, MAPKAPK5-AS1, DCST2, TRPV4, FYRD1, TIMM8B, IFNGR2, LYLDT1, RAB39B, COMT, ZNF37A,
MAPK3, KAT2A, CISD3, ZNF7, PIGP, NADSYN1, ZDHHC4, SMARCAD1, UCP3, SLC25A47, MGRN1, DNAJC7, MBD4, OR7D2, ADH5, B4GALNT4, CWF19L2, FASTKD1, TSPAN16, MRRF, ZNF688, LAMTOR1, HINT2, SPATA2L, ATMIN,
FADD, COPS5, RDH13, TMEM126B, LARP7, RABL6, ARRDC2, TTC23L, NBR2, DHRS7B, ZER1, FN3K, FLYWCH1, CAAP1, EHMT1, UNKL, ULK3, TFDP2, FOXRED1, RNF170, DNAJC19, C14orf93, PGAP2, ATP5PO, MIGA2,
ADCY3, CEBPE, IP6K2, IFT74, ERI2, KCNQ1DN, RTEL1-TNFRSF6B, AASDH, CLNS1A, DROSHA, NIPSNAP1, SLC33A2, XPC, SSBP4, MRPL16, TBCCD1, MAB21L4, SMPD3, ANGPTL8, HSPB9, GUSB, VPS33B, FASTKD3, ATG10, ITGA9,
NTHL1, THEM6, HELQ, CCDC127, GTF2H4, TRAF7, RCBTB1, FAIM, MRPL10, ZNF263, FFAR4, JOSD2, NUDT22

Gene set: S117
